Organism: Homo sapiens
Source: Gene Ontology annotations
Aspect: biological process
Evidence codes: IDA direct assay; IEA electronic annotation

Genes annotated directly (2):
- ACO1 (aconitase 1): involved in, IDA PMID:8041788
- SNCA (synuclein alpha): involved in, IDA PMID:11850416

Genes annotated directly: involved in, IEA (5):
BECN1, LCN2, PDX1, ATG5, MAP1LC3A

GO term: response to iron(II) ion
Any process that results in a change in state or activity of a cell or an organism (in terms of movement, secretion, enzyme production, gene expression, etc.) as a result of an iron(II) ion stimulus.
Identifier: GO:0010040
Synonyms: response to iron(II)
Parent terms: is a response to iron ion
